# Neural cells, Brain

Organism: Macaca mulatta
Source: singleCellBase
Tissue: Brain

Markers, PMID 32424074 (34):
ACTN1 ADORA2A ANO3 ARPP19 ARPP21 CA12 CALB1 CBLN1 CHGB CPLX2 DRD2 GABRA6 GAD1 GAD2 GPR6 HPCA LMO7 MBP PCDH8 PCP4 PENK PKIB PTPN5 RBFOX3 RELN
RTN1 SATB2 SLC17A7 SLC32A1 SYT1 SYT4 TAC1 TIAM1 VSNL1

Markers, PMID 32424074 (19):
BAIAP2, PCP4, FBXW7, NEUROD1, SLC117A7, NPTX1, PHYHIP, OLFM1, TIAM1, CHN1, NECAB2, PCDH8, SLC17A7, MBP, SATB2, SYT7, LMO7, ENC1, ARPP21

Markers, PMID 32424074 (36):
ARL4C CALB1 CALB2 CCK CENPS-CORT CRABP1 CXCL14 DNER ELAVL2 GAD1 GAD2 GRIA3 HOMER3 KCNMA1 LMO7 LOC100424899 MBP NECAB2 NPY PCDH8 PCP4 PDGFRA PENK PVALB RELN
SLC117A7 SLC17A7 SLC32A1 SLC6A1 SNTG1 SST TAC1 TAC3 TIAM1 VCAN ZNF385D

Markers, PMID 32424074 (5):
DRD2, PENK, ADORA2A, PCDH8, TAC1

Markers, PMID 32375049 (4):
EGFR, NEUROG1, SOX2, TBR2

Subtypes: Neuronal cells; Excitatory neurons; Inhibitory neurons; Spindle neurons; Early neuronal ipcs
Papers: Single-cell-resolution transcriptome map of Human, chimpanzee, bonobo, and macaque brains | Variation of Human Neural Stem Cells Generating Organizer States In_itro before Committing to Cortical Excitatory or Inhibitory Neuronal Fates
